Organism: Escherichia coli K-12
Source: Gene Ontology annotations
Aspect: molecular function
Evidence codes: EXP inferred from experiment; IBA biological aspect of ancestor; IDA direct assay; IEA electronic annotation

Genes annotated directly (1):
- thrS: enables, EXP PMID:10319817; EXP PMID:10881191; IDA PMID:14690420; EXP PMID:18997014; 3 more

GO term: threonine-tRNA ligase activity
Catalysis of the reaction: ATP + L-threonine + tRNA(Thr) = AMP + diphosphate + L-threonyl-tRNA(Thr).
Identifier: GO:0004829
Synonyms: threonyl-tRNA synthetase activity
Parent terms: is a aminoacyl-tRNA ligase activity
